Organism: Caenorhabditis elegans
Source: Alliance of Genome Resources disease annotations
Evidence codes: IEA electronic annotation

Associated genes (93):
- paqr-1 (Adiponectin receptor protein 1;Progestin and adipoQ receptor-like protein 1): marker via orthology, IEA based on Adipor2 (Rno)
- cyp-36A1 (putative cytochrome P450 CYP36A1): implicated via orthology, IEA based on CYP2E1 (Hsa) | marker via orthology, IEA based on CYP2E1 (Hsa), Cyp2e1 (Rno)
- cyp-33C3 (CYtochrome P450 family): marker via orthology, IEA based on CYP2E1 (Hsa), Cyp2e1 (Rno) | implicated via orthology, IEA based on CYP2E1 (Hsa)
- cyp-34A5 (CYtochrome P450 family): implicated via orthology, IEA based on CYP2E1 (Hsa) | marker via orthology, IEA based on CYP2E1 (Hsa), Cyp2e1 (Rno)
- cyp-13A1 (Putative cytochrome P450 CYP13A1): implicated via orthology, IEA based on CYP3A4 (Hsa) | marker via orthology, IEA based on Tbxas1 (Rno)
- cyp-35A5 (CYtochrome P450 family): marker via orthology, IEA based on CYP2E1 (Hsa), Cyp2e1 (Rno) | implicated via orthology, IEA based on CYP2E1 (Hsa)
- cyp-33C1 (CYtochrome P450 family): implicated via orthology, IEA based on CYP2E1 (Hsa) | marker via orthology, IEA based on CYP2E1 (Hsa), Cyp2e1 (Rno)
- cyp-34A9 (CYtochrome P450 family): marker via orthology, IEA based on CYP2E1 (Hsa), Cyp2e1 (Rno) | implicated via orthology, IEA based on CYP2E1 (Hsa)
- cyp-33D1 (CYtochrome P450 family): marker via orthology, IEA based on CYP2E1 (Hsa)
- cyp-35B2 (CYtochrome P450 family): marker via orthology, IEA based on CYP2E1 (Hsa), Cyp2e1 (Rno) | implicated via orthology, IEA based on CYP2E1 (Hsa)
- T15B7.1 (Fibrinogen C-terminal domain-containing protein): marker via orthology, IEA based on ANGPT2 (Hsa)
- let-363 (Target of rapamycin homolog): marker via orthology, IEA based on MTOR (Hsa)
- cyp-33C4 (CYtochrome P450 family): marker via orthology, IEA based on CYP2E1 (Hsa), Cyp2e1 (Rno) | implicated via orthology, IEA based on CYP2E1 (Hsa)
- zmp-3 (Matrix metalloproteinase-C): marker via orthology, IEA based on Mmp9 (Rno)
- cyp-25A3 (Cytochrome P450): implicated via orthology, IEA based on CYP3A4 (Hsa)
- cyp-13A2 (Putative cytochrome P450 CYP13A2): implicated via orthology, IEA based on CYP3A4 (Hsa) | marker via orthology, IEA based on Tbxas1 (Rno)
- cyp-33B1 (CYtochrome P450 family): marker via orthology, IEA based on CYP2E1 (Hsa), Cyp2e1 (Rno) | implicated via orthology, IEA based on CYP2E1 (Hsa)
- cyp-14A1 (CYtochrome P450 family): marker via orthology, IEA based on Cyp2e1 (Rno)
- cyp-34A2 (CYtochrome P450 family): marker via orthology, IEA based on CYP2E1 (Hsa), Cyp2e1 (Rno) | implicated via orthology, IEA based on CYP2E1 (Hsa)
- cyp-33C11 (CYtochrome P450 family): marker via orthology, IEA based on CYP2E1 (Hsa), Cyp2e1 (Rno) | implicated via orthology, IEA based on CYP2E1 (Hsa)
- cyp-25A4 (Cytochrome P450): implicated via orthology, IEA based on CYP3A4 (Hsa)
- zmp-2 (Matrix metalloproteinase-B): marker via orthology, IEA based on Mmp9 (Rno)
- ctl-3 (Catalase): marker via orthology, IEA based on Cat (Rno)
- eif-2alpha (Eukaryotic translation initiation factor 2 subunit 1): implicated via orthology, IEA based on Eif2s1 (Rno)
- sknr-1 (BZIP domain-containing protein): implicated via orthology, IEA based on NFE2L2 (Hsa)
- ctl-2 (Peroxisomal catalase 1): marker via orthology, IEA based on Cat (Rno)
- cyp-13A6 (Putative cytochrome P450 CYP13A6): marker via orthology, IEA based on Tbxas1 (Rno) | implicated via orthology, IEA based on CYP3A4 (Hsa)
- daf-9 (3-ketosteroid oxygenase;Cytochrome P450): marker via orthology, IEA based on Cyp2e1 (Rno)
- cyp-35A3 (CYtochrome P450 family): marker via orthology, IEA based on CYP2E1 (Hsa), Cyp2e1 (Rno) | implicated via orthology, IEA based on CYP2E1 (Hsa)
- cyp-13A3 (Putative cytochrome P450 CYP13A3): marker via orthology, IEA based on Tbxas1 (Rno) | implicated via orthology, IEA based on CYP3A4 (Hsa)
- ned-8 (Ubiquitin-like protein NEDD8): marker via orthology, IEA based on NEDD8 (Hsa)
- cyp-34A1 (CYtochrome P450 family): marker via orthology, IEA based on CYP2E1 (Hsa), Cyp2e1 (Rno) | implicated via orthology, IEA based on CYP2E1 (Hsa)
- skn-1 (BZIP domain-containing protein;Protein skinhead-1): implicated via orthology, IEA based on NFE2L2 (Hsa)
- cyp-13B2 (Cytochrome P450): marker via orthology, IEA based on Tbxas1 (Rno) | implicated via orthology, IEA based on CYP3A4 (Hsa)
- cyp-35C1 (CYtochrome P450 family): implicated via orthology, IEA based on CYP2E1 (Hsa) | marker via orthology, IEA based on CYP2E1 (Hsa), Cyp2e1 (Rno)
- cyp-14A5 (CYtochrome P450 family): marker via orthology, IEA based on Cyp2e1 (Rno)
- alh-2 (Aldehyde dehydrogenase domain-containing protein): implicated via orthology, IEA based on ALDH2 (Hsa)
- cyp-33E1 (CYtochrome P450 family): marker via orthology, IEA based on CYP2E1 (Hsa), Cyp2e1 (Rno) | implicated via orthology, IEA based on CYP2E1 (Hsa)
- rpn-11 (26S proteasome non-ATPase regulatory subunit 14): marker via orthology, IEA based on Psmd14 (Rno)
- cyp-33C6 (CYtochrome P450 family): marker via orthology, IEA based on CYP2E1 (Hsa), Cyp2e1 (Rno) | implicated via orthology, IEA based on CYP2E1 (Hsa)
- ctl-1 (Catalase-2): marker via orthology, IEA based on Cat (Rno)
- cyp-33E2 (CYtochrome P450 family): implicated via orthology, IEA based on CYP2E1 (Hsa) | marker via orthology, IEA based on CYP2E1 (Hsa), Cyp2e1 (Rno)
- cyp-14A2 (CYtochrome P450 family): marker via orthology, IEA based on Cyp2e1 (Rno)
- cyp-34A7 (CYtochrome P450 family): implicated via orthology, IEA based on CYP2E1 (Hsa) | marker via orthology, IEA based on CYP2E1 (Hsa), Cyp2e1 (Rno)
- cyp-35B3 (CYtochrome P450 family): marker via orthology, IEA based on CYP2E1 (Hsa), Cyp2e1 (Rno) | implicated via orthology, IEA based on CYP2E1 (Hsa)
- cyp-34A10 (CYtochrome P450 family): marker via orthology, IEA based on CYP2E1 (Hsa), Cyp2e1 (Rno) | implicated via orthology, IEA based on CYP2E1 (Hsa)
- cyp-33C7 (CYtochrome P450 family): marker via orthology, IEA based on CYP2E1 (Hsa), Cyp2e1 (Rno) | implicated via orthology, IEA based on CYP2E1 (Hsa)
- cyp-34A6 (CYtochrome P450 family): marker via orthology, IEA based on CYP2E1 (Hsa), Cyp2e1 (Rno) | implicated via orthology, IEA based on CYP2E1 (Hsa)
- sqst-4 (ZZ-type domain-containing protein): marker via orthology, IEA based on SQSTM1 (Hsa)
- cyp-35B1 (CYtochrome P450 family): marker via orthology, IEA based on CYP2E1 (Hsa), Cyp2e1 (Rno) | implicated via orthology, IEA based on CYP2E1 (Hsa)
- cyp-34A8 (CYtochrome P450 family): implicated via orthology, IEA based on CYP2E1 (Hsa) | marker via orthology, IEA based on CYP2E1 (Hsa), Cyp2e1 (Rno)
- sqst-2 (ZZ-type domain-containing protein): marker via orthology, IEA based on SQSTM1 (Hsa)
- sod-1 (Superoxide dismutase): implicated via orthology, IEA based on SOD1 (Hsa)
- cyp-33C5 (CYtochrome P450 family): implicated via orthology, IEA based on CYP2E1 (Hsa) | marker via orthology, IEA based on CYP2E1 (Hsa), Cyp2e1 (Rno)
- gst-10 (Glutathione S-transferase P 10;glutathione transferase): implicated via orthology, IEA based on GSTM1 (Hsa)
- cyp-33D3 (CYtochrome P450 family): marker via orthology, IEA based on CYP2E1 (Hsa)
- zipt-13 (Zrt (ZRT), Irt- (IRT-) like Protein Transporter): marker via orthology, IEA based on Slc39a13 (Rno)
- cav-1 (Caveolin;Caveolin-1): marker via orthology, IEA based on Cav1 (Rno)
- ubh-4 (Ubiquitin carboxyl-terminal hydrolase ubh-4): marker via orthology, IEA based on Uchl5 (Rno)
- cyp-33A1 (CYtochrome P450 family): marker via orthology, IEA based on CYP2E1 (Hsa), Cyp2e1 (Rno) | implicated via orthology, IEA based on CYP2E1 (Hsa)
- paqr-2 (Adiponectin receptor protein): marker via orthology, IEA based on Adipor2 (Rno)
- cyp-35A1 (CYtochrome P450 family): marker via orthology, IEA based on CYP2E1 (Hsa), Cyp2e1 (Rno) | implicated via orthology, IEA based on CYP2E1 (Hsa)
- sqst-1 (ZZ-type domain-containing protein): marker via orthology, IEA based on SQSTM1 (Hsa)
- cyp-35A2 (CYtochrome P450 family): implicated via orthology, IEA based on CYP2E1 (Hsa) | marker via orthology, IEA based on CYP2E1 (Hsa), Cyp2e1 (Rno)
- cyp-13A5 (Putative cytochrome P450 CYP13A5): implicated via orthology, IEA based on CYP3A4 (Hsa) | marker via orthology, IEA based on Tbxas1 (Rno)
- cyp-13A12 (Cytochrome P450): marker via orthology, IEA based on Tbxas1 (Rno) | implicated via orthology, IEA based on CYP3A4 (Hsa)
- cyp-33C2 (CYtochrome P450 family): marker via orthology, IEA based on CYP2E1 (Hsa), Cyp2e1 (Rno) | implicated via orthology, IEA based on CYP2E1 (Hsa)
- cah-6 (Carbonic anhydrase): marker via orthology, IEA based on Ca3 (Rno)
- acn-1 (Inactive angiotensin-converting enzyme-related protein): implicated via orthology, IEA based on ACE (Hsa) | marker via orthology, IEA based on ACE (Hsa)
- alh-1 (Aldehyde dehydrogenase domain-containing protein;aldehyde dehydrogenase (NAD(+))): implicated via orthology, IEA based on ALDH2 (Hsa)
- gldi-4 (ZZ-type domain-containing protein): marker via orthology, IEA based on SQSTM1 (Hsa)
- sod-5 (Superoxide dismutase): implicated via orthology, IEA based on SOD1 (Hsa)
- K03B8.6 (uncharacterized protein): marker via orthology, IEA based on Mmp9 (Rno)
- cyp-33C9 (CYtochrome P450 family): marker via orthology, IEA based on CYP2E1 (Hsa), Cyp2e1 (Rno) | implicated via orthology, IEA based on CYP2E1 (Hsa)
- cyp-25A2 (Cytochrome P450): marker via orthology, IEA based on Tbxas1 (Rno)
- cyp-23A1 (CYtochrome P450 family): marker via orthology, IEA based on CYP2E1 (Hsa), Cyp2e1 (Rno) | implicated via orthology, IEA based on CYP2E1 (Hsa)
- cyp-14A4 (CYtochrome P450 family): marker via orthology, IEA based on Cyp2e1 (Rno)
- cyp-13A11 (Cytochrome P450): implicated via orthology, IEA based on CYP3A4 (Hsa) | marker via orthology, IEA based on Tbxas1 (Rno)
- cyp-13A10 (Putative cytochrome P450 CYP13A10): implicated via orthology, IEA based on CYP3A4 (Hsa) | marker via orthology, IEA based on Tbxas1 (Rno)
- cyp-33C8 (CYtochrome P450 family): implicated via orthology, IEA based on CYP2E1 (Hsa) | marker via orthology, IEA based on CYP2E1 (Hsa), Cyp2e1 (Rno)
- hif-1 (Hypoxia-inducible factor 1;PAS domain-containing protein): marker via orthology, IEA based on Hif1a (Rno)
- sqst-3 (ZZ-type domain-containing protein): marker via orthology, IEA based on SQSTM1 (Hsa)
- mif-1 (L-dopachrome isomerase): marker via orthology, IEA based on Mif (Rno)
- cyp-13B1 (Putative cytochrome P450 cyp-13B1): implicated via orthology, IEA based on CYP3A4 (Hsa) | marker via orthology, IEA based on Tbxas1 (Rno)
- cyp-33C12 (CYtochrome P450 family): implicated via orthology, IEA based on CYP2E1 (Hsa) | marker via orthology, IEA based on CYP2E1 (Hsa), Cyp2e1 (Rno)
- cyp-13A4 (Putative cytochrome P450 CYP13A4): marker via orthology, IEA based on Tbxas1 (Rno) | implicated via orthology, IEA based on CYP3A4 (Hsa)
- pcn-1 (Proliferating cell nuclear antigen): marker via orthology, IEA based on Pcna (Rno)
- cyp-35D1 (putative cytochrome P450 cyp-35D1): implicated via orthology, IEA based on CYP2E1 (Hsa) | marker via orthology, IEA based on CYP2E1 (Hsa), Cyp2e1 (Rno)
- cyp-35A4 (CYtochrome P450 family): implicated via orthology, IEA based on CYP2E1 (Hsa) | marker via orthology, IEA based on CYP2E1 (Hsa), Cyp2e1 (Rno)
- cyp-13A7 (Putative cytochrome P450 CYP13A7): marker via orthology, IEA based on Tbxas1 (Rno) | implicated via orthology, IEA based on CYP3A4 (Hsa)
- dach-1 (CYtochrome P450 family): marker via orthology, IEA based on CYP2E1 (Hsa), Cyp2e1 (Rno) | implicated via orthology, IEA based on CYP2E1 (Hsa)
- cyp-13A8 (Putative cytochrome P450 CYP13A8): marker via orthology, IEA based on Tbxas1 (Rno) | implicated via orthology, IEA based on CYP3A4 (Hsa)
- gst-23 (Glutathione S-transferase): implicated via orthology, IEA based on GSTM1 (Hsa)

Further genes annotated to more specific terms (69):
ahr-1 akt-1 akt-2 apl-1 arr-1 asp-15 asp-17 asp-4 asp-7 C05C9.1 C06E8.5 cpr-1 cpr-2 cpr-3 cpr-4 cpr-5 cpr-6 cpr-8 cpr-9 cpt-1 daf-16 ddr-2 exc-14 F01G10.10 F32H5.1
fkb-6 gldi-2 hmgr-1 klf-1 lgc-37 lrp-2 mthf-1 nhr-114 nhr-159 nhr-188 nhr-189 nhr-253 nhr-274 nhr-85 nonu-1 octr-1 pgp-12 pgp-14 pgp-2 pgp-3 pgp-4 pgp-6 pgp-7 pgp-8 sbp-1
scav-1 scav-3 sex-1 sma-2 sod-2 sod-3 srp-2 srp-6 srp-7 srp-8 sta-1 T19C3.5 tol-1 W03F9.4 W07B8.4 Y71G10AR.4 zmp-5 zmp-6 zoo-1

Disease: alcohol-associated liver disease
A liver disease resulting from excessive alcohol intake.
Identifier: DOID:0070658
Synonyms: alcoholic liver disease; alcoholic liver diseases; alcohol-related liver disease
Parent terms: is a liver disease; is a Alcohol-Related Disorders
Child terms with annotated genes: metabolic dysfunction and alcohol associated liver disease (44); alcoholic hepatitis (27); alcoholic liver cirrhosis (53)
